Organism: Drosophila melanogaster
Source: Alliance of Genome Resources disease annotations
Evidence codes: IEA electronic annotation

Associated genes (1):
- Col4a1 (Collagen type IV alpha 1): implicated via orthology, IEA based on COL4A4 (Hsa)

Disease: benign familial hematuria
A urinary system disease characterized by the presence of blood in the urine, thinning of the glomerular basement membrane and normal renal function that has material basis in heterozygous mutation in the COL4A3 gene or the COL4A4 gene on chromosome 2q36.3.
Identifier: DOID:0111365
Synonyms: BFH; familial hematuria; MICROSCOPIC HEMATURIA; Thin-Basement-Membrane Nephropathy; thin membrane nephropathy; TMN
Parent terms: is a autosomal dominant disease; is a Hematuria
